# negative regulation of DNA recombination (GO:0045910)

Organism: Drosophila melanogaster
Source: FlyEnrichr library GO Biological Process GeneRIF Predicted zscore
Set type: genes predicted for the term from their co-expression with genes already linked to it

Genes (51):
- thoc5 (thoc5)
- smo (smoothened)
- asun (asunder)
- fzy (fizzy)
- atms (antimeros)
- Panx (Panoramix)
- Grip75 (Grip75)
- Prp19 (Pre-RNA processing factor 19)
- Drice (Death related ICE-like caspase)
- tgo (tango)
- mof (males absent on the first)
- Su(var)205 (Suppressor of variegation 205)
- csul (capsuleen)
- CSN6 (COP9 signalosome subunit 6)
- gammaTub23C (gamma-Tubulin at 23C)
- asl (asterless)
- fu (fused)
- Lhr (Lethal hybrid rescue)
- Hmr (Hybrid male rescue)
- mtTFB2 (mitochondrial transcription factor B2)
- Kdm4A (Lysine demethylase 4A)
- Snr1 (Snf5-related 1)
- Hen1 (Hen1 methyltransferase)
- Cbp80 (cap binding protein 80)
- FLASH (FLICE-associated huge protein)
- Ada (Adenosine deaminase)
- Gen (XPG-like endonuclease)
- HDAC1 (Histone deacetylase 1)
- Pbp49 (PSEA-binding protein 49kD)
- HDAC3 (Histone deacetylase 3)
- ZIPIC (Zinc-finger protein interacting with CP190)
- YL-1 (YL-1)
- Git (G protein-coupled receptor kinase interacting ArfGAP)
- Su(var)3-9 (Suppressor of variegation 3-9)
- MRG15 (MORF-related gene 15)
- Cdk8 (Cyclin-dependent kinase 8)
- Bub3 (Bub3)
- Ced-12 (Ced-12)
- heix (heixuedian)
- eff (effete)
- Caf1-55 (Chromatin assembly factor 1, p55 subunit)
- M1BP (Motif 1 Binding Protein)
- Cdc6 (Cell division cycle 6)
- Septin5 (Septin 5)
- His2Av (Histone H2A variant)
- kuk (kugelkern)
- pea (peanuts)
- Hel25E (Helicase at 25E)
- aph-1 (anterior pharynx defective 1)
- wls (wntless)
- SAK (Sak kinase)
